Disease: spinocerebellar ataxia 27B
Species: Rattus norvegicus
Database: Rat Genome Database disease ontology annotations
Description: An autosomal dominant cerebellar ataxia that is characterized by the onset of gait and appendicular ataxia in adulthood, usually around age 55 (range 30 to late eighties) and has material basis in heterozygous GAA(n) trinucleotide repeat expansion in the FGF14 gene on chromosome 13q33.
Identifier: DOID:0061137
Synonyms: SCA27B; spinocerebellar ataxia 27B, late-onset; spinocerebellar ataxia type 27B
Parent terms: is a autosomal dominant cerebellar ataxia
Evidence codes: ISO sequence orthology

Genes annotated directly (1):
- Fgf14 (fibroblast growth factor 14): ISO from OMIM; ISO from ClinVar PMID:15470364
